GO0007187 g protein coupled receptor signaling pathway coupled to cyclic nucleotide second messenger
Homo sapiens, miEAA, miRWalk GO mature

microRNAs (14):
hsa-miR-21-5p, hsa-miR-26b-5p, hsa-miR-196b-5p, hsa-miR-744-5p, hsa-miR-335-5p, hsa-miR-181a-5p, hsa-miR-24-3p, hsa-miR-155-5p, hsa-miR-504-5p, hsa-miR-148b-3p, hsa-let-7a-5p, hsa-miR-124-3p, hsa-miR-1-3p, hsa-miR-96-5p
